PMC10299999-41467 2023 38810 MOESM1 ESM.pdf-13-TET2 TET2
Homo sapiens, Enrichr library Rummagene transcription factors

Study: PMC10299999
Set type: gene sets mined from supplementary tables of open-access papers
Resource: https://rummagene.com/

Genes (18):
- ARHGAP19 (Rho GTPase activating protein 19)
- CASTOR1 (cytosolic arginine sensor for mTORC1 subunit 1)
- CD3E (CD3 epsilon subunit of T-cell receptor complex)
- CD8A (CD8 subunit alpha)
- CSF2RB (colony stimulating factor 2 receptor subunit beta)
- CTSW (cathepsin W)
- IL2RB (interleukin 2 receptor subunit beta)
- MX1 (MX dynamin like GTPase 1)
- MX2 (MX dynamin like GTPase 2)
- NLRC5 (NLR family CARD domain containing 5)
- OAS2 (2'-5'-oligoadenylate synthetase 2)
- PHF11 (PHD finger protein 11)
- RAG1 (recombination activating 1)
- RUNX2 (RUNX family transcription factor 2)
- SLFN12 (schlafen family member 12)
- SLFN12L (schlafen family member 12 like)
- SOCS2 (suppressor of cytokine signaling 2)
- ZBP1 (Z-DNA binding protein 1)
